Organism: Homo sapiens
Source: Harmonizome dataset GO Biological Process Annotations 2025
Set type: biological process
Association: gene-biological process associations from curated gene annotations
Measurement: association by literature curation

Genes (34):
- BBS2 (Bardet-Biedl syndrome 2)
- BCL11A (BCL11 transcription factor A)
- CDKL3 (cyclin dependent kinase like 3)
- CDKN1B (cyclin dependent kinase inhibitor 1B)
- CDPF1 (cysteine rich DPF motif domain containing 1)
- DCC (DCC netrin 1 receptor)
- DIP2B (DIP2 acetate--CoA ligase B (putative))
- DUSP10 (dual specificity phosphatase 10)
- FGF13 (fibroblast growth factor 13)
- FGFR3 (fibroblast growth factor receptor 3)
- GDF15 (growth differentiation factor 15)
- GNAS (GNAS complex locus)
- KIAA0319 (KIAA0319)
- MAG (myelin associated glycoprotein)
- METAP2 (methionyl aminopeptidase 2)
- MSTN (myostatin)
- MT3 (metallothionein 3)
- MYOZ1 (myozenin 1)
- OSTN (osteocrin)
- PTCH1 (patched 1)
- PTEN (phosphatase and tensin homolog)
- PTPRS (protein tyrosine phosphatase receptor type S)
- RNF6 (ring finger protein 6)
- RTN4 (reticulon 4)
- RTN4R (reticulon 4 receptor)
- SEMA3G (semaphorin 3G)
- SEMA6C (semaphorin 6C)
- SEMA6D (semaphorin 6D)
- TRIM46 (tripartite motif containing 46)
- ULK1 (unc-51 like autophagy activating kinase 1)
- ULK2 (unc-51 like autophagy activating kinase 2)
- WWC1 (WW and C2 domain containing 1)
- WWC2 (WW and C2 domain containing 2)
- WWC3 (WWC family member 3)

Gene set: negative regulation of developmental growth
Any process that stops, prevents, or reduces the frequency, rate or extent of developmental growth. (Gene Ontology, GO_0048640)
Link: http://amigo.geneontology.org/amigo/term/GO:0048640
